ZNF285 (zinc finger protein 285)
Homo sapiens, ChEA3 tissue library, endocrine glands

Content: genes co-expressed with the factor in samples of this tissue

Co-expressed genes (300):
ELOCP32, AC098592.6, CYB5AP4, HMGB3P19, RP11-701B6.1, COX6CP7, PIGPP3, BORCS8P1, CTD-2530H12.5, RPS3AP52, NPM1P28, RPS24P1, RP11-19J5.1, RPL35AP19, RP11-925D8.1, RP11-174E22.2, CTA-268H5.9, PRDX2P2, FNTAP1, RP11-276H19.4, RP1-13D10.5, RPL31P41, RP11-255I10.1, HNRNPA1P18, MRPS21P6,
RP11-710E1.1, ARHGAP42P1, PRELID3BP6, HMGN2P24, RARRES2P11, AC079305.5, CTB-180A7.8, PRELID3BP11, SUMO2P10, OR52R1, AC005229.7, RP11-750I4.2, HMGN1P4, NDUFB4P3, RP11-155G14.1, RP13-225O21.5, RP11-402P6.3, RP11-402P6.4, AC097713.5, RPS4XP15, BIRC8, RPS3AP35, RP1-253B10.1, RPL19P18, DUX4L16,
RP11-355K23B.1, RP11-791G16.4, RP11-318G8.2, RP11-322E11.1, MTND5P17, NDUFA3P6, CTB-152G17.4, RP11-52B19.1, LA16C-349E11.1, AC017078.1, TATDN2P1, RP11-29O6.2, CTD-2555K7.1, RPS5P3, RPS24P18, RP11-555H23.1, RP13-235E23.1, RPL30P13, RP11-439A17.5, NDUFB1P2, UBL5P2, KRT18P58, RP11-708H21.1, RPS7P8, POLD2P1,
OR10R1P, EEF1A1P21, GTF2F2P1, PPIAP30, ATP1B3P1, HNRNPA1P52, MYL6P4, RP11-114F3.2, TPT1P12, CTA-714B7.4, RP11-10D7.5, HUS1B, CTD-2538A21.1, RP11-548N1.1, RP11-93H12.3, AC024082.3, RPS18P1, MORF4L1P5, CHCHD3P3, WDR82P1, KRT8P43, AP000721.4, RP3-347M6.2, C9, RPL35P9,
RP11-22B10.3, RP11-65E22.2, RP11-248E9.7, PHB1P11, RPL35P8, RP11-151H2.3, RNPS1P1, RP11-30M20.1, RP11-172C16.4, RP13-580B18.1, HSPA8P15, SHISAL2B, CCDC42, COX6A1P3, RP11-471L13.3, RP11-540B6.2, PTPN20CP, TPT1P2, RPL23AP77, EIF5P2, HMGN2P25, AC125238.2, TFF1, AC013410.1, RP5-837J1.1,
KNOP1P4, AC079776.4, RPS4XP10, NUTF2P3, RP3-334F4.2, RP11-32P22.1, CTD-2562G15.2, NPM1P32, RP11-382N13.1, KRT18P29, CTBP2P4, CBX3P4, RP11-229M1.2, CTD-2186M15.1, RP11-641C17.4, RP11-496H15.2, RPS3AP53, GAPDHP28, DDX3P3, CTB-85P21.1, RP11-334E6.2, MTND5P23, SLC45A2, PPIAP28, RP11-274M17.1,
ELL3, RPL21P111, RP11-335F8.2, RPL7L1P1, RP11-28P17.3, HSD3BP4, UQCRC2P1, RPS17P2, AC013399.3, GSTO3P, RP11-271C24.3, RPL35AP31, ATP5F1AP7, RPL29P22, HNRNPA3P10, CTD-3107M8.2, HNRNPA1P67, RP11-69L16.3, UBE2NL, MFSD1P1, WASH4P, RP11-446E24.4, RP11-112N19.2, RP11-72B4.2, RP11-709P2.1,
LA16C-306E5.1, MTND1P22, YTHDF2P1, TPI1P3, AKR1B1P7, RP11-231P20.2, SUMO2P7, TPT1P7, RP5-1118D24.2, ATP5F1AP1, CALM2P1, LRRC4C, HTR3A, CCT7P1, CTD-2046J7.1, CTB-70D19.1, TBX5, USP17L6P, EIF4A1P8, GPR171, RP11-484D2.3, RP11-62E14.2, RPL23AP44, HNRNPA1P23, AC093107.7,
MAP2K4P1, HNRNPA1P61, NDUFB8P2, MORF4, RP11-422P24.9, DNAJC28, RP11-549A6.1, NPM1P52, RPL27AP8, RP11-242D8.3, AC015977.5, RPL22P11, NACA4P, SINHCAFP1, RP11-459A10.1, RP11-57G10.1, RP11-532L16.1, CTD-2301A4.3, CTC-360G5.8, TMEFF2, OPN1MW3, RP11-457M11.6, NUDCD2, GS1-309P15.4, CBX1P2,
AC012065.5, TIMM17BP1, RPS23P1, RPL21P67, GABRA4, AC074019.2, HAUS3, RP11-74M13.4, GAPDHP59, DNAAF10, IL5RA, RP11-26H16.1, ZNF566, NUDT10, RP11-173A6.2, RNF138P1, VPREB3, FRMD1, NPM1P30, TTLL5, C17orf75, MYL6P1, RP11-690D19.1, RP11-15K19.2, RPS27AP3,
ZNF485, NUTF2P2, SCN1A, ZNF570, FGF8, RP11-278L15.6, AL590762.6, CTSV, CAMKV, RP11-40H20.5, AC104308.2, RPL18AP7, CTA-242H14.1, TNFRSF9, RPL3P9, RPL7AP71, RP3-406A7.3, RP11-543B16.2, KLHL7, IMMP1L, VDAC1P11, HINT1P1, PPIAP14, RP13-93L13.2, RPL23AP59,
SLC3A1, RP11-545E8.1, ZNF99, ADPRM, RPL7P60, RP11-306I1.1, FAM133B, HNRNPA1P70, TRAPPC2, AC110926.4, RP11-248J23.5, MTND4P30, AC068044.1, EIF4A1P6, ZBTB8A, H3P12, HMGB1P30, CTD-2036J7.1, AC243756.1, RP11-217O12.1, RP11-395C3.1, CRYBA1, NOX4, RP11-537E18.1, ASB11
